Organism: Homo sapiens
Source: Enrichr library lncHUB lncRNA Co-Expression
Set type: genes whose expression correlates most with the named gene across public RNA-seq samples
Resource: https://amp.pharm.mssm.edu/lnchub/

Genes (100):
- NDUFA3 (NADH:ubiquinone oxidoreductase subunit A3)
- SURF2 (surfeit 2)
- MRPL27 (mitochondrial ribosomal protein L27)
- ZNF593 (zinc finger protein 593)
- EDF1 (endothelial differentiation related factor 1)
- PMFBP1 (polyamine modulated factor 1 binding protein 1)
- AARSD1 (alanyl-tRNA synthetase domain containing 1)
- SDHAF1 (succinate dehydrogenase complex assembly factor 1)
- SIRT6 (sirtuin 6)
- PRR22 (proline rich 22)
- MZT2B (mitotic spindle organizing protein 2B)
- PPCDC (phosphopantothenoylcysteine decarboxylase)
- SPOUT1 (SPOUT domain containing methyltransferase 1)
- GPATCH3 (G-patch domain containing 3)
- TSSC4 (tumor suppressing subtransferable candidate 4)
- DOHH (deoxyhypusine hydroxylase)
- ETV2 (ETS variant transcription factor 2)
- PET100 (PET100 cytochrome c oxidase chaperone)
- GADD45GIP1 (GADD45G interacting protein 1)
- LAMTOR2 (late endosomal/lysosomal adaptor, MAPK and MTOR activator 2)
- DMAP1 (DNA methyltransferase 1 associated protein 1)
- UQCC3 (ubiquinol-cytochrome c reductase complex assembly factor 3)
- CCS (copper chaperone for superoxide dismutase)
- BRICD5 (BRICHOS domain containing 5)
- MIIP (migration and invasion inhibitory protein)
- ENDOG (endonuclease G)
- YJU2 (YJU2 splicing factor homolog)
- OXLD1 (oxidoreductase like domain containing 1)
- CCDC12 (coiled-coil domain containing 12)
- SAC3D1 (SAC3 domain containing 1)
- PTTG2 (pituitary tumor-transforming 2)
- EMC9 (ER membrane protein complex subunit 9)
- KPTN (kaptin, actin binding protein)
- CCDC124 (coiled-coil domain containing 124)
- NAA38 (N-alpha-acetyltransferase 38, NatC auxiliary subunit)
- RNF25 (ring finger protein 25)
- P2RY11 (purinergic receptor P2Y11)
- MICOS13 (mitochondrial contact site and cristae organizing system subunit 13)
- MRPL52 (mitochondrial ribosomal protein L52)
- SGF29 (SAGA complex associated factor 29)
- SNRNP35 (small nuclear ribonucleoprotein U11/U12 subunit 35)
- PAM16 (presequence translocase associated motor 16)
- MBLAC1 (metallo-beta-lactamase domain containing 1)
- REX1BD (required for excision 1-B domain containing)
- MRPL23 (mitochondrial ribosomal protein L23)
- INAFM1 (InaF motif containing 1)
- ATP5F1D (ATP synthase F1 subunit delta)
- WASHC1 (WASH complex subunit 1)
- THAP3 (THAP domain containing 3)
- HDGFL2 (HDGF like 2)
- PTGES3L-AARSD1 (PTGES3L-AARSD1 readthrough)
- FBXL15 (F-box and leucine rich repeat protein 15)
- FAM174C (family with sequence similarity 174 member C)
- PUSL1 (pseudouridine synthase like 1)
- ATP5ME (ATP synthase membrane subunit e)
- WDR83 (WD repeat domain 83)
- SSNA1 (SS nuclear autoantigen 1)
- TSR3 (TSR3 ribosome maturation factor)
- NDUFA11 (NADH:ubiquinone oxidoreductase subunit A11)
- ZNHIT2 (zinc finger HIT-type containing 2)
- NOSIP (nitric oxide synthase interacting protein)
- LENG1 (leukocyte receptor cluster member 1)
- RAD9A (RAD9 checkpoint clamp component A)
- MRPL41 (mitochondrial ribosomal protein L41)
- PAXX (PAXX non-homologous end joining factor)
- AURKAIP1 (aurora kinase A interacting protein 1)
- CDPF1 (cysteine rich DPF motif domain containing 1)
- MRPL28 (mitochondrial ribosomal protein L28)
- HRAS (HRas proto-oncogene, GTPase)
- RRP1 (ribosomal RNA processing 1)
- RPS19BP1 (ribosomal protein S19 binding protein 1)
- NDUFA13 (NADH:ubiquinone oxidoreductase subunit A13)
- NDUFAF8 (NADH:ubiquinone oxidoreductase complex assembly factor 8)
- SUGP1 (SURP and G-patch domain containing 1)
- PNKP (polynucleotide kinase 3'-phosphatase)
- LBHD1 (LBH domain containing 1)
- MRPL55 (mitochondrial ribosomal protein L55)
- LSMEM2 (leucine rich single-pass membrane protein 2)
- PSMG3 (proteasome assembly chaperone 3)
- JOSD2 (Josephin domain containing 2)
- CDC26 (cell division cycle 26)
- POP5 (POP5 ribonuclease P/MRP subunit)
- TRIR (telomerase RNA component interacting RNase)
- DNLZ (DNL-type zinc finger)
- COMMD4 (COMM domain containing 4)
- MYL5 (myosin light chain 5)
- NDUFS6 (NADH:ubiquinone oxidoreductase subunit S6)
- LIN37 (lin-37 DREAM MuvB core complex component)
- LAMTOR4 (late endosomal/lysosomal adaptor, MAPK and MTOR activator 4)
- DPH7 (diphthamide biosynthesis 7)
- ELOB (elongin B)
- MAP2K2 (mitogen-activated protein kinase kinase 2)
- MBD3 (methyl-CpG binding domain protein 3)
- FDX2 (ferredoxin 2)
- MRPL53 (mitochondrial ribosomal protein L53)
- TFPT (TCF3 fusion partner)
- TIMM13 (translocase of inner mitochondrial membrane 13)
- ZBTB48 (zinc finger and BTB domain containing 48)
- C1orf50 (chromosome 1 open reading frame 50)
- ARL6IP4 (ARF like GTPase 6 interacting protein 4)

Gene set: HYI-AS1
